Organism: Homo sapiens
Source: Enrichr library Rummagene signatures
Set type: gene sets mined from supplementary tables of open-access papers
Resource: https://rummagene.com/

Labelled up (491):
PIGA, RBM48, PM20D2, ZNF679, CFAP221, SKA1, CNTN1, STX3, F3, YWHAQ, SIX1, RC3H1, KRTAP9-2, ZNF780B, SLC12A9, TMTC3, ATF7IP2, NKAP, TMED2, GSPT2, LGALS1, OTULIN, TMPO, DNAL1, CCDC14,
ZXDA, CDK1, ARMCX4, EPB41L4A, PHF20L1, BTBD3, SLC9A7, AURKA, SCO1, ZNG1B, PDGFC, FAM90A23, TMEM97, GLCCI1, TARBP1, CAPN7, TMEM245, GPATCH2, FAM156B, ZNF212, SUZ12, MBIP, ANXA13, SPATA1, FAM47DP,
MTRR, NDUFS1, TYW3, ZNF735, TEX15, KRR1, CDC73, MACC1, GABPB1, KIAA1191, RFC2, ST6GALNAC5, MMP16, LIAS, NXNL2, ABCC8, TARS2, ITGA1, ADH5, MGA, PPHLN1, TDRD6, CHAF1B, RACGAP1, MT-CO2,
KIAA0586, ZNRF4, FAM156A, COL1A2, FBLL1, AGO3, SFXN4, GDNF, SENP6, AS3MT, SLC38A9, SUV39H2, NAT1, METAP2, OLAH, HMGCL, VWA8, GABARAPL3, MDM2, RDH11, AEBP2, EIF3E, AADACL4, SFXN1, OR6X1,
REPS2, FAM47B, MOCS2, SLC41A2, S100B, FAM90A13, KRTAP4-7, DYDC2, KCTD9, HYAL1, TRAPPC5, GMDS, MACIR, DOCK7, FAM234A, SLC35F1, GTF2H2, GTF2H2C_2, CDKAL1, HSPH1, TASOR2, ACTRT1, SAMD9L, RALBP1, SNTG1,
HAUS2, ZNG1E, CWF19L1, ABCF2, SLC30A6, TDP2, ADAM28, CENPL, OR52I2, ABHD1, DUSP11, RPP25L, UTP20, NEBL, STEEP1, FAM90A27P, ITGA11, NOL8, OR1N1, CEPT1, LRRC28, HSPA4L, OSBPL6, GMPR2, PA2G4,
EXOC3L4, PTTG3P, GPR6, ZCCHC18, MYO1B, FMOD, FTO, POP7, ZBTB11, HERC1, ZNF267, ZNF235, DAPK2, TMEM67, KCTD6, KIAA1143, MT-CO3, OR5I1, DROSHA, DDHD1, MMS22L, SMCHD1, RINT1, RNASE4, SNRPA1,
TYW5, SNX24, SIGMAR1, ORC6, EMC4, HS3ST3A1, TP63, LEAP2, NDUFV3, KCNH5, NPHP1, PDHA2, ZNF449, CTSC, UFC1, PACC1, MRPS21, FEZ2, SRRD, DDX59, VKORC1L1, CGA, ATM, RTCA, TARDBP,
APELA, ZIC3, MILR1, CDC40, NVL, HOOK3, CHST7, HDX, DYNC2H1, USP42, FAM90A15, DENR, FAM90A26, MARCHF3, KRTAP9-8, WDR70, EDDM3B, SGIP1, ZNF286A, ST6GALNAC2, CNOT1, PTTG2, RXFP1, NAF1, TIMM8A,
GPR65, PSMD10, CYP20A1, MPLKIP, PUDP, CEP57, POLR2D, CLEC2D, POP1, TPH1, KCTD13, MT-CO1, DECR1, MS4A4A, IFT22, SUCLG1, CCZ1B, CCDC15, ANXA8L1, TNKS, FAM90A5, FAM90A7, MBD4, POLG2, DPH5,
HPGD, RAB29, MLLT3, KLHL11, TMOD2, RWDD4, GREB1L, TMEM64, BLTP1, ZNF486, KRTAP9-4, ABI3BP, PRPF39, FAM90A12, CASP9, CRCP, SRSF12, NCEH1, AASDH, STEAP4, PYHIN1, KRTAP4-11, ZNF670, CHM, RAB39A,
MRPS23, NAT2, IBTK, ARHGEF26, PSMB6, GINS1, WDR4, GFM1, TMEM126B, PRPF3, MOAP1, METTL6, KANSL2, AKIRIN1, FAM90A20, STK38L, DMXL1, MED6, NAA25, AIM2, MOCS3, MRE11, WDR41, EDDM3A, STX7,
CAPZA3, FAM90A16, CACNB2, CLDN12, SLC10A7, KLHDC2, ZNG1F, FAM90A24, VPS26B, BRICD5, COPS3, GPR25, CCAR1, ANXA8, SC5D, HPDL, TMA16, LCA5L, GABARAPL1, ASCC3, AP4E1, SLC35A1, TM9SF3, ZC3H8, SCAF4,
ZNG1A, YAE1, MARCHF6, CGRRF1, OXCT1, ZNF286B, NOXRED1, LZIC, MMADHC, HAUS1, LIPF, AKNA, KNTC1, ZDHHC2, BTK, CCZ1, MFAP5, FIGNL1, ZNF506, ZCCHC12, ZNG1C, KRTAP4-12, ATMIN, ARMC10, RASL11B,
TIA1, PRKAA1, ARMCX1, COX11, ZNF841, BMAL1, REPS1, FAM90A22, KLRD1, EIF3J, PRKAR2A, IL17RB, RCN2, NKTR, PCSK1N, WNK1, EXTL2, GPX4, NUP54, FAM90A10, ZNF770, MT-ND3, RABGGTB, FAM161A, KRTAP4-6,
FABP7, CCP110, FAM90A9, ARMC3, MRPS30, MSS51, AP1AR, KRTAP9-3, OR52A5, TATDN3, TDRD7, CABP5, BRDT, VSIG1, ENPP5, FIG4, TTLL10, PTBP2, RGS5, NDUFB1, COL12A1, ZNF836, FAM47A, ZNF136, UBE2S,
KRTAP9-9, ZNF518B, MNDA, ABCF2-H2BK1, UBE3C, TNFSF9, VPS36, MTHFD2L, TADA1, CALU, AP2A2, EHF, ZNF644, NSMAF, ZMYM4, TMEM237, SPTLC2, CCNB1, TOR1AIP1, TASOR, FAM90A1, ZNHIT2, GTF2E1, PSMB2, GLOD4,
EXOSC2, BBIP1, LUZP2, IRF2, ZNF780A, RWDD3, ZC3HAV1, ASCL4, ADGRG6, CD180, OR52I1, ZDBF2, PARD6G, SLC1A2, FAM90A19, ZNF606, FAM90A8, ME3, MAP1LC3B2, MAP1LC3B, MS4A4E, KRTAP9-7, MRPL17, PAG1, FAM90A18,
GTF2H2C, SLC35B4, FAM90A17, WDR19, GDE1, PTTG1, MARS2, ZNF124, RBBP9, RAD51B, CSTF1, KRTAP9-6, L3HYPDH, FAM90A14, TLR7, SMIM10L1, PRR11, FAM90A2P, ZXDB, KIF18A, LRRN3, VTCN1, EMC1, TMEM33, MED27,
DBT, CCNC, RELCH, FAM47C, FAM81B, TSNAX, INIP, NUP37, MCMDC2, VAT1L, ITGA6, ZNF722, GNPNAT1, HMGN2, GINM1, FNBP1L

Gene list: PMC5466984-Table 2.XLSX-LTBI-HC-UP-Unnamed 1
Study: PMC5466984
